Organism: Mus musculus
Source: CellMarker 2.0
Tissue: Brain
Condition: normal

Marker genes (3):
- Ucn (urocortin): experiment (PMID 31411560)
- Postn (periostin, osteoblast specific factor): experiment (PMID 31411560)
- Cartpt (CART prepropeptide): experiment (PMID 31411560)

Cell type: Peptidergic neuron, Brain
Cell Ontology: CL:0000110
Papers: Molecular and anatomical organization of the dorsal raphe nucleus. eLife 2019 (PMID 31411560)
